Curated Gene Ontology annotations of one organism
Evidence codes: ISS sequence or structural similarity

NADH dehydrogenase (ubiquinone) activity (molecular function, GO:0008137)
- MT-ND4L (NADH-ubiquinone oxidoreductase chain 4L): enables, ISS

mitochondrial inner membrane (cellular component, GO:0005743)
- MT-CYB (Cytochrome b): located in, ISS
- MT-ND4L: located in, ISS

respiratory chain complex I (cellular component, GO:0045271)
- MT-ND4L: part of, ISS

Organism: Gulo gulo
